Organism: Homo sapiens
Source: Gene Ontology annotations
Aspect: biological process
Evidence codes: IBA biological aspect of ancestor; IDA direct assay; IEA electronic annotation; IMP mutant phenotype; TAS traceable author statement

Genes annotated directly (4):
- MAZ (MYC associated zinc finger protein): involved in, IDA (has input MYC; has input C2) PMID:1502157
- PCF11 (PCF11 cleavage and polyadenylation factor subunit): involved in, IDA PMID:29196535; IEA
- TTF2: involved in, TAS PMID:9748214
- XRN2 (5'-3' exoribonuclease 2): involved in, IMP PMID:15565158

Genes annotated directly: involved in, IBA (9):
- POLR2A (RNA polymerase II subunit A)
- SSU72L5 (SSU72 like 5)
- SSU72L2 (SSU72 like 2)
- SSU72L3 (SSU72 like 3)
- SSU72L4 (SSU72 like 4)
- SSU72 (SSU72 homolog, RNA polymerase II CTD phosphatase)
- SSU72L6 (SSU72 like 6)
- SETX (senataxin)
- SSU72L1 (SSU72 like 1)

Further genes annotated to more specific terms (1):
SCAF8

GO term: termination of RNA polymerase II transcription
A transcription termination process that completes the production of a primary RNA polymerase II transcript.
Identifier: GO:0006369
Synonyms: RNA 3'-end formation by RNA polymerase II; RNA polymerase II transcription termination; transcription termination from Pol II promoter; transcription termination from RNA polymerase II promoter
Parent terms: is a DNA-templated transcription termination; part of transcription by RNA polymerase II
Child terms with annotated genes: termination of RNA polymerase II transcription, poly(A)-coupled (2)
